Relations of Homo sapiens DPY19L2P3 in curated interaction databases, through Pathway Commons

DPY19L2P3 interacts with DDX39A (BioGRID) [PMID 32393512].